phosphoglycolate phosphatase activity
Homo sapiens, Gene Ontology annotations

Catalysis of the reaction: 2-phosphoglycolate + H2O = glycolate + phosphate.

Identifier: GO:0008967
Parent terms: is a phosphatase activity
Aspect: molecular function
Evidence codes: IDA direct assay; IEA electronic annotation

Genes annotated directly (2):
- APTX (aprataxin): enables, IDA PMID:17519253
- PGP (phosphoglycolate phosphatase): enables, IDA PMID:26755581; IEA
